GO term: Rad17 RFC-like complex
Species: Sus scrofa
Database: Gene Ontology annotations
Description: A pentameric protein complex related to replication factor C, which loads a trimeric complex of checkpoint proteins (known as the checkpoint clamp or 9-1-1 complex) onto DNA at damage sites; functions in DNA damage cell cycle checkpoints. In Schizosaccharomyces pombe the subunits are known as Rad17, Rfc2, Rfc3, Rfc4, and Rfc5, while in Saccharomyces cerevisiae the subunits are known as Rad24p, Rfc2p, Rfc3p, Rfc4p, and Rfc5p.
Identifier: GO:0031389
Synonyms: Rad17-RFC; Rad17-RLC; Rad24p RFC-like complex; RFC (Rad17)
Parent terms: is a protein-containing complex; part of chromosome
Aspect: cellular component
Evidence codes: IEA electronic annotation

Genes annotated directly: part of, IEA (4):
- RAD17 (RAD17 checkpoint clamp loader component)
- RFC2 (replication factor C subunit 2)
- RFC3 (replication factor C subunit 3)
- RFC4 (replication factor C subunit 4)
